GSS
Homo sapiens, Enrichr library DepMap WG CRISPR Screens Broad CellLines 2019

Set type: genes whose CRISPR knockout reduces the fitness of a cancer cell line
Resource: https://depmap.org/

Genes (332):
AARSD1, ABCB10, ACAD9, ACLY, ADAT3, ADNP, ADSS2, AHCYL1, ALAD, AP1G2, ARF6, ARHGAP23, ATIC, ATP1B3, ATP2B1, ATP5F1A, ATP5PB, ATP5PO, ATP6V0D1, BET1, C17orf58, C1QTNF1, C4A, CAB39, CABIN1,
CAMKK2, CAMLG, CAND1, CARS2, CBFB, CBLN1, CCNB1IP1, CCNC, CDC42SE1, CDCA3, CDK8, CEP152, CEP55, CEP68, CHTF18, CIT, CLK2, CLTB, CMIP, CNTNAP1, COA3, COA5, COA6, COP1, COPS9,
COQ5, COX10, COX11, COX16, COX18, COX19, COX4I1, COX6A1, COX6B1, COXFA4, CPT2, CRAMP1, CS, CTNNB1, CUL7, CYP27B1, CYP4F11, DDA1, DDX19B, DET1, DHX29, DHX30, DHX38, DLD, DMAC1,
DNAJC19, DPPA5, DROSHA, DTX2, E2F3, EGLN2, EIF3J, ELOA, ENSA, EP300, ESPN, FAM153B, FASTKD4, FCGBP, FCGR1BP, FDX1, FH, FIGNL1, FOXRED1, FPGS, GABPB2, GADD45GIP1, GART, GAS2L2, GATC,
GCSH, GEMIN2, GOLGA2, GOLGA6B, GPAT2, GPATCH1, GPT2, GTF2F1, H2BC18, HAX1, HES7, HEXIM1, HOMER3, HRAS, HS6ST1, HSP90AB1, IDH3A, IGF1R, IGSF3, IRF4, IRS2, IST1, KBTBD2, KCND3, KCNG1,
KIFBP, KMT2B, KMT5A, KPNA2, KRTAP19-3, LARP1, LCE1E, LGALS9B, LIAS, LIN52, LINC02875, LRRC8B, LTB4R2, LTBP3, LYSMD1, MAPK1IP1L, MDH2, MED13, MED15, MED16, MED23, MED25, MED31, MEX3A, MGAT1,
MICOS13, MIMS1, MON2, MRNIP, MRPL1, MRPL22, MRPL23, MRPL24, MRPL37, MRPL46, MRPL48, MRPL51, MRPL58, MRPS18C, MRPS28, MRPS30, MRTFA, MT2A, MTERF3, MTHFD1, MTRNR2L1, MYB, MZF1, NBPF15, NDUFA10,
NDUFA5, NDUFA9, NDUFAF1, NDUFB2, NDUFB3, NDUFB5, NDUFB7, NDUFB9, NDUFC1, NDUFC2, NDUFS1, NDUFS7, NDUFS8, NDUFV1, NDUFV2, NIPAL2, NIPBL, NME6, NPAS4, NPIPB5, NPIPB6, NSD1, NUBPL, NUP37, OGDH,
OGFR, OLFML2A, OPA1, OR1E2, OR2A1, OR51I2, OR7G2, OR8A1, OVOL2, PAGR1, PAICS, PARN, PAXIP1, PDCD6IP, PDS5A, PDSS2, PDZK1IP1, PEX1, PFAS, PHRF1, PIK3CA, PIP5K1A, PLAAT5, PLEKHN1, PMM2,
POLG, POTEH, PPIAL4D, PRAMEF5, PROCA1, PSMD9, PSMF1, PSPC1, PTCD1, PTMA, PTPRT, PTPRU, RAB11A, RAB18, RAC3, REEP1, REM2, RFC1, RIF1, RNF146, RPL26L1, RPRD2, RPUSD3, RPUSD4, SAA2,
SAMD4B, SCAF4, SCAF8, SCGB1D1, SCO2, SDHAF1, SGCE, SIVA1, SLC16A1, SLC16A5, SLC1A5, SLC20A1, SLC35E2A, SLC35G6, SLC4A5, SLC7A1, SLX9, SNAPIN, SOX10, SOX9, SPACA1, SRD5A3, STAMBP, STK11, STT3B,
SUPT20H, SUPT7L, TADA1, TADA2B, TAF12, TAF5L, TAF6L, TBC1D29P, TBP, TCF7L2, TEF, TEFM, TEPSIN, TFAP4, TFB1M, TIMMDC1, TIPRL, TLE3, TMA7, TMEM208, TMEM82, TMEM9B, TMT1A, TPM3, TRIM49C,
TRIP12, TRMT10C, TRUB2, TSC22D2, TVP23C, TWF1, TXN2, TYMS, UBE2J2, UBE2Z, UBE4B, UCN, ULBP1, UQCC1, UQCC2, UQCR10, USP4, VKORC1L1, VOPP1, VPS16, VPS39, VPS72, WARS2, WDR88, YPEL1,
YTHDF2, ZBTB7A, ZDHHC11, ZNF133, ZNF469, ZNF728, ZSWIM7
